TE-4
Homo sapiens, Enrichr library DepMap CRISPR GeneDependency CellLines 2023

Set type: genes whose CRISPR knockout reduces the fitness of a cancer cell line
Resource: https://depmap.org/

Genes (461):
VPS45, RPL21, NAA30, RPL36A, RPL15, AASDHPPT, CYB5B, TRIM43, FOXK1, CD177, SIGLEC11, ISYNA1, ANAPC13, SHC1, COASY, YTHDF2, SLMAP, TEDC2, TBC1D28, XRCC2, C1QBP, SLF1, ZRANB2, DIP2B, CA5A,
COQ2, SPTSSA, RNF40, PC, CLPB, NDUFV1, TBX10, KATNB1, RPL7L1, ARF1, LAGE3, CEP97, UQCRQ, INTS4, DROSHA, COA7, LLPH, MT2A, SEPHS2, MRPL3, STK40, HNRNPA1, RBSN, RPL6, TAF1D,
XYLT2, RCOR2, POLR3D, ATP5ME, MARCHF9, FAM50A, PAX9, SMARCA4, UBR5, RPRD1B, CLUH, FLII, FARS2, TAF6L, CYC1, REXO2, MRPL16, NKX2-1, KHSRP, RAB10, HAPSTR1, LRRC37A2, GART, KEAP1, ADSS2,
RBM18, NDUFA9, CD2BP2, EIF1AY, MRPS35, BCS1L, PPP1R3E, HSPA13, FIS1, PTBP1, RALGAPB, TXNRD1, ERN1, TAFAZZIN, TKT, LRP5, CASC3, BRCA1, RARS2, FIG4, ASH2L, EPOP, CACNB1, PPP1R1B, BRD7,
SREBF1, TBC1D10C, SDHB, PYURF, CIT, KRT86, CHRM4, MBTD1, GATC, PRDX2, TMSB10, STXBP3, CSTF2, TAPT1, INTS14, RBM33, EXOC2, EARS2, RNF31, MZT2A, MRPL28, BRCA2, PITRM1, KXD1, HOXB8,
MRPL9, RABIF, GOLGA6L6, DDI2, RRP36, RANBP1, ARHGAP11A, KCNJ9, CCP110, ACTR1B, TNPO1, ATIC, TMEM167A, GET1, SSBP1, RBM10, EEF1A1, AMBRA1, NAA35, AIFM1, IPPK, BTAF1, SOWAHC, DNAJC19, RGP1,
KRTAP21-1, SLC2A1, PTDSS1, TMEM127, SUMO2, SCNM1, KRTAP4-3, IER3IP1, KCTD10, BRAP, DNLZ, WAC, TWF1, KAT7, CYFIP1, ATP5PF, RNF212B, ORC3, DDA1, GOLGA8R, BCL2L2, GMNN, RRN3, UBE2Z, MRPL19,
THOC6, ATP23, PRDM10, MRPS25, ABHD15, MRPS15, ERBB2, C1QTNF4, AARS2, LTB4R2, COX18, NUP58, MRPS28, ASF1A, RNASEK, PRRC2A, NEUROD2, BECN1, RFK, LENG1, COX14, SNRPA, RPS10, HNRNPR, RPL23A,
MRPL17, COP1, EHMT2, MTHFD1, RPRD2, HSD17B10, APC, LDLR, MRPL24, ADAT3, STN1, TCAP, DDN, SLC20A1, CAMLG, RIF1, PCYT2, TCERG1, FOXO3, RTTN, ZNHIT1, RBM47, MRPL40, CHCHD3, ARID2,
MRPS18B, QRSL1, PPP6C, PGAP3, SAP130, TUBD1, ETNK1, UTP14A, MTRF1L, GOSR1, VPS52, NPEPPS, PIH1D1, KIF22, STARD3, CRYGD, ZFC3H1, KDM8, WDR70, XBP1, IDH3A, KRTAP5-3, FOXA1, PARS2, HNRNPD,
SINHCAF, C1D, CXXC1, NDUFS2, LSM12, FIMP1, NFKBIA, MRPL54, ATP5MC1, NOSIP, NAMPT, NDUFB8, BARD1, NFE2L1, TOP1MT, TEDC1, ZNF143, TEFM, YWHAZ, PNMT, TSFM, BAZ1A, GTF3C6, SNRNP48, RIPK3,
SUPT3H, PIK3CA, SLC30A9, TEN1, IMMT, INTS10, MARCHF5, RPSA, UQCRB, PABIR1, MED7, NDUFS1, NSMCE2, MIEN1, TIMM50, GFM1, MMGT1, MRPL50, POLR1G, CD46, TADA1, GOT2, CTC1, ATXN10, WASF2,
NDUFB11, RPL35A, PSPC1, EMC4, PTK2, TPRKB, SPNS1, MRPL14, SLC25A5, ATP5PO, POT1, NDE1, VEZT, CSDE1, HOXD13, RPIA, CIDEB, CDK2AP2, SMG1, SETDB1, TMEM41B, THRAP3, HTRA2, MTMR6, LARS2,
HEXIM1, HEATR3, LCE1F, DERL2, PHF23, WARS2, DLST, DPY30, LAMTOR4, ANKRD49, UBE2S, SUPT7L, RCC1L, MRPL23, CTDNEP1, SHLD2, NMNAT1, SNRPD3, MRPL47, VPS54, CCDC12, CDC42EP2, YIPF5, MLX, CAND1,
VPS4A, ATP5MG, SLC39A10, SLC25A28, PNISR, PALB2, FPGS, MYO15A, VPS53, WDR36, JPH4, CS, RPUSD4, EMC1, GRAP, NFE2L3, FASN, NRDC, ASCC3, SVBP, ARMC5, TIPRL, MRPL58, HECTD1, VMA21,
HMG20A, CCDC87, KIAA1143, FAAP24, DDX28, MED25, SCYL1, RICTOR, RPS2, MARK2, RAB7A, ITPK1, RAI1, DPM3, TUFM, EXOC8, NISCH, GLMN, DLD, HSF1, LCE2C, AQP7, UBIAD1, ICE2, MRPS6,
MRPL18, ACACA, LTB4R, NME2, SMIM3, PDCL3, PIK3R4, FBXW10B, NR2C2AP, STX4, YWHAG, RNF168, TRIT1, NAALADL1, TSEN34, ZNF593, NPM1, UBE2T, BET1, UBA6, EAF1, WDR73, NFATC2IP, IREB2, PFAS,
IMPDH2, NSMCE1, EPN2, DICER1, SCG5, AP1S1, MANF, CTNNB1, PHF12, LEMD2, TUBE1, MRPL12, FCHO2, SPRR1B, SLC25A1, CLK2, GJA3, RPL13A, CHD8, HARS2, NSUN4, PYM1, TIMM17A, METTL17, INTS15,
HAPLN2, NUDT8, CWC25, SLC3A2, TWNK, MYBL2, VCPIP1, SSBP3, POLR2M, C9orf78, C18ORF21
